ceramide glucosyltransferase activity
Gallus gallus, Gene Ontology annotations

Catalysis of the reaction: an N-acylsphing-4-enine + UDP-alpha-D-glucose = a beta-D-glucosyl-(1<->1')-N-acylsphing-4-enine + H+ + UDP.

Identifier: GO:0008120
Parent terms: is a UDP-glucosyltransferase activity
Aspect: molecular function
Evidence codes: IBA biological aspect of ancestor; IEA electronic annotation

Genes annotated directly (1):
- UGCG (UDP-glucose ceramide glucosyltransferase): enables, IEA; IBA
